Laminin subunit alpha 2-related congenital muscular dystrophy ORPHA:258
Homo sapiens, Enrichr library Orphanet Augmented 2021

Set type: genes associated with a disease
Resource: http://www.orphadata.org/

Genes (101):
COL4A2, CDH11, FAT4, COL4A1, GJA1, TIMP3, CRYAB, ADAMTS2, C1QTNF5, POSTN, LHFPL6, PLSCR4, OLFML3, PLPP3, PDGFRA, DPT, MMP2, ADAM33, COL12A1, ELN, FAP, COL5A2, DPYSL3, ABCA8, RCAN2,
HTRA1, COL14A1, SVEP1, C1S, BGN, SLIT3, COL6A3, LAMA4, COL1A2, PTN, CCDC80, MEDAG, NTM, ADGRL4, MAMDC2, LMOD1, ASPN, PCDH18, PRRX1, FBXL7, DCN, EDNRA, COL15A1, SGCD, MRGPRF,
COX7A1, HSPB2, DKK3, DAAM2, KDR, ADAMTS5, LDB2, SSPN, PODN, COL6A1, PAMR1, FSTL1, CCN4, LUM, FNDC1, THBS2, COL21A1, ISLR, COL16A1, TMEM47, FBN1, ABI3BP, ANK2, COL3A1, PDGFRB,
RASL12, SLIT2, EDNRB, COL5A3, CACNA2D1, HMCN1, SEMA5A, TEK, PHLDB1, FMOD, ADAMTSL1, FIBIN, ANGPTL2, THY1, CXCL12, FGF1, ECM2, PRKG1, SYNPO2, DDR2, LAMA2, MFAP4, SPARC, MXRA5, SULF1,
RUNX1T1
